Gene list: Aphasia
Species: Homo sapiens
Database: Harmonizome dataset DISEASES Text-mining Gene-Disease Association Evidence Scores 2025
Description: A language disorder that involves an acquired impairment of any laguage modality such as producting or comprehending spoken or written language. (Human Disease Ontology, DOID_0060046)
Set type: disease
Association: gene-disease associations from automated text-mining of biomedical literature
Measurement: association by text-mining

Genes (440):
PLAT, TARDBP, MAPT, GRN, C9orf72, APP, CRP, APOE, LGI1, PSEN1, GRIN2A, CD19, PSEN2, BDNF, FUS, CHMP2B, F2, IL6, CNTNAP2, SNCA, F3, BCHE, PRNP, ATP1A2, PNMA2,
VCP, MOG, TNFRSF9, AMPH, BIN1, CD247, ACHE, MRS2, ACE, NEFL, L1CAM, OSTF1, CD4, CEL, IDH1, CD22, MGMT, DPYSL5, SERPINC1, CEP70, ALB, IL1B, TNF, CD8A, CD28,
CACNA1A, IFNG, MBP, IL10, KITLG, GFAP, GAD2, IL2, SCN1A, ZIC4, FOXP2, CNKSR2, SLC6A3, VWF, INS, LIPN, ADAMTS13, DPP10, GRIN2B, IL1A, SOX1, CPZ, GPT, CKM, CKB,
CKMT2, CKMT1B, BACE1, ENO2, DPP6, SRPX2, IL15, PF4, ITK, TXNDC9, NOTCH3, PRRT2, IGLON5, GRIN1, S100B, CSF2, PLG, UBQLN2, TNFRSF17, PANX1, YWHAQ, MTHFR, TREM2, ACE2, SORL1,
TMEM106B, EGFR, PKNOX2, SYP, IDH2, GRIN2D, SOD1, CD274, NRCAM, ELP4, TNFRSF4, PCSK5, CXCL8, KLK4, CHCHD10, CD68, TNFRSF8, RNF213, CCL2, MAOB, TNFRSF13B, NGF, GPRC5D, ABCA7, GRIN2C,
DNER, CTLA4, DLG4, BEST2, TPO, TP53, TBK1, POMC, CD52, MPO, IL7, CSF3, RBFOX3, TTR, CA4, APOH, P4HB, IFNB1, PRTN3, RCVRN, CD33, LRRK2, ATRX, OLIG2, NHLRC1,
DBH, CEBPD, TG, MAOA, NTRK2, NCAM1, MSLN, PRF1, IL13RA2, MFGE8, CELF4, GRM5, OPTN, CD34, ERBB2, CHL1, MME, SQSTM1, AKT1, CSF1R, IL4, ADAM22, PDCD1, EPM2A, GABRG2,
CD27, CD38, ASPG, GPT2, KCNQ2, IL3RA, COMT, RBM8A, BCL2, IL18, AVP, CREB1, NEFH, RTN4, HP, CD276, CHAT, BRAF, GDNF, RD3, SLAMF7, TGFB1, TERT, DCTN1, PHF1,
PIK3CA, PRKN, AIF1, CD5, CPA6, CDR2, PIK3CG, NFASC, SDC1, PIK3CD, PIK3CB, CXCL10, NRGN, PIK3C2A, MMP9, DEPDC5, CASP3, GSK3B, KANSL2, HTT, FMR1, CEACAM5, KCNQ3, POLG, SYN1,
MTOR, KIAA0319, NOTCH2NLC, FCGR3A, CYREN, PF4V1, RELN, ICAM1, MOBP, ALK, MAG, SLC1A2, LAG3, NCDN, SCN2A, HAVCR2, CASP9, GJB1, GRM1, TK2, STXBP1, ATP4A, ATP12A, PXDN, JUN,
TLR4, DNAH8, ATP6V0C, BTK, PXDNL, SCN8A, GRIA1, CHI3L1, MAP2, BCL6, VCAM1, IFNA1, IGF1, VIM, IL13, NF1, CRH, CDK5, CD200, CLU, NPPB, ANG, GZMB, SETX, FCGR3B,
CD70, SLC6A4, PTPRC, EPO, NRXN3, PINK1, PICALM, CCL3, TIA1, AGT, NOTCH2NLA, THBD, DRD2, MECP2, F8, F7, MAGEA3, PTEN, GAP43, RAB34, OXT, IL17A, KLRK1, MUC1, ANGPT2,
SLF2, ZNF77, REN, IL2RA, AK5, CARD16, PVALB, RAP1GDS1, IFNA2, FGF2, C3, CDKN2A, TTN, EGF, CP, SFTPC, LRTOMT, IL5, FN1, EDN1, CD7, SERPINE1, ATP13A2, CNTN2, SEMA3A,
LOC102723407, ICOS, TYROBP, LRP5, NTSR1, NGFR, OPRM1, CD79A, CNTNAP1, FANCL, GRIA3, GRIA2, ANK2, TSPO, JAK2, CELF3, GRIN3A, IDE, PDCD1LG2, GSR, FOS, CYCS, IL6R, ADAM23, KCNT1,
CHRNA4, ACAA1, HTR1A, PSCA, TH, CXCL12, IFNA17, PARK7, CD80, GCAT, NFKB1, RPP21, CLDN5, HTR2A, IFNA16, ELAVL4, IFNA21, IFNA10, IFNA14, IFNA7, IFNA6, IFNA8, IFNA5, NTRK1, IFNA13,
CELF5, IFNA4, SELP, HCRT, SLC2A1, ITM2B, MATR3, ALDH5A1, GRIN3B, MROH8, CXCR4, KRT7, PIK3C3, C19orf12, KLHL11, PTGS2, HMOX1, KNG1, NFXL1, ACRV1, CD79B, ANK3, CCL4, CD163, P2RY12,
GAPDH, STAT3, CD86, MYD88, MYC, ITPA, ITGA2B, NES, NOS3, INA, NCSTN, ADAM10, CA9, SLF1, SORT1, PRSS3, SIGMAR1, TNFSF9, AFF1, CX3CL1, CD40, SLC1A3, IL1R1, NTF4, AARS2,
SLC9A6, CXCL13, CTAG1B, ACTB, NKRF, IDO1, NAGPA, CYP3A4, HIF1A, SHANK3, HCST, SLC6A8, SRC, FOSB, LPA
